Organism: Mus musculus
Source: miEAA, miRWalk GO mature

microRNAs (3):
mmu-miR-362-5p, mmu-miR-15a-5p, mmu-miR-574-5p

microRNA set: GO0000070 mitotic sister chromatid segregation
